Organism: Homo sapiens
Source: Alliance of Genome Resources disease annotations
Evidence codes: IAGP association of genotype and phenotype

Associated genes (1):
- TIMMDC1 (translocase of inner mitochondrial membrane domain containing 1): implicated, IAGP

Disease: nuclear type mitochondrial complex I deficiency 31
A nuclear type mitochondrial complex I deficiency that has material basis in homozygous or compound heterozygous mutation in the TIMMDC1 gene on chromosome 3q13.33.
Identifier: DOID:0112071
Synonyms: MC1DN31; TIMMDC1-RELATED CONDITION
Parent terms: is a autosomal recessive disease; is a nuclear type mitochondrial complex I deficiency
